superficial stratum of CCx (cortical plate/marginal zone)
Mus musculus (genes given as human orthologs), Harmonizome dataset Allen Brain Atlas Adult Mouse Brain Tissue Gene Expression Profiles

Set type: tissue
Association: gene-tissue associations by differential expression of gene across tissues
Measurement: gene expression by in situ hybridization

High expression (199):
DDIAS, PPID, SRPX, FCER1A, YBX2, OR4E2, ALAS2, ADGRF1, GALNT9, PHF24, CYB5R4, CCAR2, CFAP251, ATP6V0C, CORT, TBC1D24, HIVEP1, DKK3, LOC100129924, FAM227B, TMEM74, EPHB6, DIP2B, TEX30, LDB2,
PPIL1, CDH11, PI15, SHBG, NLRC3, MYBL1, SIRPB1, ELP5, DOC2A, LACTB2, TOX, HIGD1C, PYGM, KIAA1217, VAMP5, BBS1, CHN1, SGTB, TRAK2, CDK2AP2, SULF2, PCNX2, ROCK2, TRIM32, IL11RA,
DYNLL1, USPL1, GNG12, CDIPT, LSM11, UBE2K, KRT80, ZNF365, STRBP, TMEM63C, TMEM200A, SLCO1A2, DKKL1, GALNT14, OR4N5, OR5I1, LAMC2, POLR2H, WDR48, MTERF2, ABCB6, SERINC1, CCDC185, SLC30A8, CLCN2,
ABHD17A, NDUFB9, ANG, SHISA5, CEL, CD34, TLE4, CYP17A1, FAM117B, FER, ZSWIM4, NUDT17, SYNGR1, H2BW2, CYP2C8, RNF186, GNL2, PPME1, GRK6, LOC101928761, SYP, SDK2, ARHGAP25, MIA2, MYL4,
POLL, JADE2, NDST3, FABP3, NLGN1, IMP4, CASP16P, COL12A1, STMN1, ANXA7, IGSF9B, DYDC2, NEB, C11orf68, GZF1, TBR1, MARS2, LRATD2, ART3, VIPR1, NXT1, SCAMP5, KLHDC3, SPATA31F1, PTK2,
CDH1, STRN4, USF1, MED13L, CDKL3, GRM3, CREG2, EIF4A1, MRPL38, CDON, HCFC2, DHX16, TUBGCP2, MARCHF9, GCFC2, MAP3K10, PGAM5, EID1, SH2D6, ATP5MK, NT5C, RAB39B, PRICKLE1, ALX4, GK5,
NLN, CREBBP, SSBP3, SLA, ZNF175, CHSY3, LTK, ASAP1, NDUFC2, HIP1R, CFAP299, METTL1, LDLRAD4, C4orf17, CD3G, DMAC1, RNF144A, RTN4RL2, PAPOLB, RDM1, ROS1, PPP1R27, NAT2, NOL4, SUSD5,
ZYG11A, GPR176, C4orf36, HERC4, SSTR4, IPO5, ZNF260, KLHL34, FTH1, TFR2, SNAI3, INTS15, PCDHA6, CENPI, H2AC15, UAP1, TSHR, FAM131B, TAGAP, LPCAT4, ADRA1D, TOPORS, NSD3, B3GALT2

Low expression (294):
PDSS2, PTBP3, RAD9B, FKBP14, CMTM7, ACCS, IFT70A, IRGM, CFAP206, CIDEB, SLC41A3, SERPINA5, PRSS56, SDCBP2, SCGB3A2, ZBBX, BUB1, DCTD, CATSPERB, RPL12, DCPH1, WDSUB1, TTC12, EPX, TCAIM,
GGN, DNAAF2, CCRL2, GPX7, CARD9, SPRY1, SPAG1, TTLL3, DPM3, EPS8L3, SLC22A16, RGS1, MEP1B, LRRIQ4, CBY3, CLVS2, MEPE, GALM, GPR174, DHTKD1, PTGR2, C5, ARHGAP22, PTPN18, C12orf71,
RBM39, IL22RA1, TAF4B, CCL28, NAGA, RRAD, GCKR, DCDC2, ZNF595, PNMA3, TACR3, CCL19, PRR15L, TMEM207, TRIB3, ANGPT1, DDB2, PPCS, LCA5L, ADAMTS12, LRRC8E, ABCC6, NEK5, ANKRD2, IL13RA2,
MCEMP1, FEZF1, FASLG, C3orf52, CARNS1, ITIH5, TRDN, GPC6, AOX1, SCARA5, FBRS, ABHD15, PARD6G, PHKB, UPP2, ART4, CACNG1, RENBP, RASA4, PRELP, CYSLTR1, TAAR5, CUL7, ARMH3, PCTP,
NBR1, CCDC137, NEDD1, HYAL3, CPA1, SOCS6, FGF20, LRMDA, TM4SF4, ZFAND5, CNTD1, TMCO4, ARG1, SDR9C7, ZCCHC4, FGF19, FMO5, DMRT3, HCRTR2, DMC1, ARHGAP24, C3, ZNF423, FOXD3, DPY19L4,
TNK1, RTEL1, CYSRT1, G3BP1, TMPRSS6, RNF222, RABL3, ADH1C, RYK, PIGV, ARL9, TMEM128, ERP27, FGL2, IL24, ADAM11, A1CF, EFHD1, PDE6D, SLC29A1, CRTAP, SLC16A4, RNF207, ATAD2B, SEC31B,
KIFC1, CNDP1, PFDN2, MRPS5, MPPED2, C5AR1, SYVN1, CDH17, GREB1, RWDD2B, ABCG2, SLC22A12, NEK4, CDC42EP5, PTS, TRAF3IP3, TMPRSS11D, TRPC7, MAGEB5, SLC17A2, HAND1, UNC13D, FGB, BAZ2B, NEK2,
LAMA1, LOXL4, MZB1, AXL, PTTG1IP, ADGRE1, FRMD4A, APOE, CALB2, COX10, DLX1, NOD2, LCP1, RASSF8, RHOD, FOXO1, ZNF503, FAM149B1, FAM178B, SLC22A8, SGPP1, RCBTB2, PP2D1, INAVA, NLRP5,
LY96, IL15RA, ZNF598, SLC35E4, BCL2L12, ALG9, FN1, TCIM, SLAIN2, ALDH16A1, COL11A1, MMP11, FASTKD4, ZNF208, TAS2R4, AKTIP, DNAJC16, MKRN1, HTR7, ZBTB48, APOBEC4, ADH7, KCTD19, TPRG1L, TSR3,
PIPOX, PHOSPHO2, RPS13, CNBD2, ASPH, CLCA1, TEKT1, MGAM, ATP4A, CHAD, TBC1D4, MATN1, WDR18, CREB3L3, RANBP10, MPDU1, RGS10, P2RY13, PRELID2, SLC12A4, CD274, GPR156, EIF4EBP2, EHD2, MYBBP1A,
MGARP, SLC33A1, ADAM2, CENPQ, ALPG, SLC22A14, STAT5B, SBSN, MCRIP2, GZMK, SH3BP1, TAP1, WDR55, PRR15, EMP3, CPA6, TMEM120B, SERPING1, SMARCA2, NUP43, TKFC, CIDEC, TAS2R1, AGA, ID4,
KCNJ16, DACH1, APOA2, TPP1, TEKT4, CRABP1, CD8B, PALM2AKAP2, FGF1, DERA, NAT1, PLTP, NUP37, UBE2F, CELA1, CACNB2, DBI, CD19, MPZL2
